# HSP90AA1

Organism: Homo sapiens
Source: Harmonizome dataset Hub Proteins Protein-Protein Interactions
Set type: hub protein
Association: protein-hub protein associations from aggregated protein-protein interaction data
Measurement: association by data aggregation

heat shock protein 90kDa alpha (cytosolic), class A member 1. The protein encoded by this gene is an inducible molecular chaperone that functions as a homodimer. The encoded protein aids in the proper folding of specific target proteins by use of an ATPase activity that is modulated by co-chaperones. Two transcript variants encoding different isoforms have been found for this gene. [provided by RefSeq, Jan 2012] (NCBI Entrez Gene Database, 3320)

Genes (230):
STK11, MAP3K7, MAP1LC3A, FKBP6, ABCA4, SGTA, DYNC1H1, QARS, PAK1, FGR, CUL4A, PIM1, VEGFA, KDR, SLC34A1, NFKBIE, MDM2, MYC, CSNK2A1, NUAK2, DLG4, FANCA, GABARAPL1, HSPA1A, FKBP4,
HSF1, RAF1, NOD1, ERN1, PRR14L, WASL, HSPA4, MAPK3, EIF2AK2, HIF1A, PRKCI, RPS3, TJP1, CDC37L1, SUGT1, GUCY1B1, AHSA2P, MYOD1, TBK1, EDRF1, NUDC, NLRP3, YWHAE, AIP, MGMT,
TFIP11, RUNX1T1, EGFR, PGR, APAF1, CALM1, BRMS1, PIK3CA, MMP2, CERS2, FYN, HSP90AA1, STARD13, ST13, NUDCD3, HCFC1, BIRC5, DNAJC7, CDC37, PPARA, AKT2, ERBB2, SP1, GUCY1A2, PLCE1,
GNA12, TNFRSF1A, MAPK1, FANCC, COPS3, CACYBP, VCP, RPAP3, YWHAZ, EIF2AK1, AKT1, STAT3, IRF3, MAP3K1, MCF2, PRKCA, RIPK3, ARNT, ACTB, HSP90AB1, IKBKE, H2AX, CDK11B, MAP3K3, CCDC117,
GABARAP, MYLK2, NFAT5, ZAP70, NFKBIB, MST1R, MS4A2, CDH1, RIPK1, AR, ESR1, TTC9C, GABARAPL2, MAP3K14, CHEK1, PRMT5, CSNK1E, NOS3, PRKACA, DAP3, CEP97, PRKCZ, RALBP1, IRS4, FNIP1,
TAB1, TSSK6, CHTF18, APOB, MAP3K8, KCNH2, TAB2, SACK1H, FLII, UBC, FES, CSNK1A1, PPID, IRAK1, SLC2A4, HDAC6, SRC, TGFBR1, RPS6, EPRS1, IKBKB, CHORDC1, TOMM34, NFKB2, NPAS2,
H3-4, POLR2E, NR2C2, PRPF8, TGFBR2, SIN3A, TRAF1, CALD1, CNOT6, TERT, STUB1, JUN, UBE2N, TTC4, NFKB1, ABL1, APP, PPP2R1A, CRNKL1, AHSA1, PRKAA1, TRADD, TTI2, IKBKG, SNRNP200,
ARRB1, CHUK, LSM1, RPS3A, DAPK1, CALM3, FKBP8, FLT3, EIF2AK3, UCHL1, NOS1, NDRG1, USP19, ALK, RELA, NR3C2, STIP1, SMYD3, TRAF2, AHR, HSPA8, PDPK1, SIM1, PPP5C, SVIL,
BMAL1, CDK11A, FAM162A, BAG4, ASGR1, PNCK, FKBP5, ITGB1BP2, LCK, CFTR, SCRIB, NR3C1, TP53, MARS1, RIPK2, BAG2, AGO2, TOMM70, PRKDC, PRKCD, PTGES3, PPIL2, EFTUD2, CSNK2A2, UNC45A,
ATM, SMYD2, DARS1, NUAK1, TUBA1A

Link: http://www.ncbi.nlm.nih.gov/gene/3320
